Organism: Rattus norvegicus
Source: Rat Genome Database disease ontology annotations
Evidence codes: ISO sequence orthology

Genes annotated directly (1):
- Kiaa0825 (KIAA0825 homolog): ISO from OMIM; ISO from ClinVar PMID:25741868

Disease: Postaxial Polydactyly, Type A10
Identifier: DOID:9003540
Synonyms: KIAA0825-RELATED CONDITION; PAPA10
Parent terms: is a Postaxial Polydactyly
